# Thiamine responsive megaloblastic anemia syndrome

Organism: Homo sapiens
Source: Enrichr library Rare Diseases AutoRIF ARCHS4 Predictions
Set type: genes associated with a disease
Resource: https://amp.pharm.mssm.edu/geneshot/

Genes (200):
CEP295, PRRC2A, PCDH1, DIDO1, CLUH, PGK2, YLPM1, KIF26A, TMEM201, ZC3H7B, E2F1, SEC16A, MCM3, NSD2, CHD4, NOP9, MYBBP1A, LIPE, TASOR2, MTOR, ILF3, ICMT, SPATA31C1, STARD9, POLR1A,
EPHB4, GCN1, ADIPOQ, BCAM, NUP205, WDR90, ACIN1, HECTD4, CAD, SRRM2, PARP1, WDR62, MYO5C, MCM2, C3orf22, SOX13, PCNT, DAG1, PCNX3, SLC9A7, ABL1, PFAS, PPRC1, SLC7A2, RP11-1212A22.1,
INTS1, EP400, MICU2, NUP98, POM121, SPATA31A1, TONSL, DDX11, MYO19, PRPF8, RANGAP1, LRP5, MTCYBP16, DHX37, URB1, HDLBP, RGS22, PRRC2B, SMPD4, RREB1, NPLOC4, SF3B3, ANKRD17, RP11-98J23.1, RP11-958N24.1,
CPSF1, KHSRP, EIF3C, GTF3C1, SNRNP200, SPTBN2, HSFY1P1, TCP11, RP3-340B19.2, XPO5, SCAF4, SRCAP, C2orf78, BAHCC1, ACACA, ANAPC1, RANBP2, SFPQ, FKBP4, ATXN2L, PRKDC, MDN1, DDB1, MYBL2, ARHGAP35,
EHMT1, C21orf140, AACS, CBS, TAOK2, INCENP, TPD52L3, ICE1, DOCK6, RCC1, ZNF664, DCAF10, NCAPD3, LRPPRC, CBX2, RP11-527L4.9, SMG5, FSCB, HNRNPL, FASN, SLC29A2, ZNF282, EGFL7, ESRP2, PRR12,
AKAP4, LRBA, MAZ, PIK3C2A, FANCA, ACACB, HNRNPU, TRIM28, IPO4, CNOT1, TRIM42, ODF1, HERC2, RP11-249L12.1, NUP153, PIEZO1, CLPB, CDC25A, PKD1P6, BCOR, XBP1, PTBP1, EIF4G1, ESPL1, RPTOR,
ANO2, HTT, SCRIB, TRRAP, EEF2, SAMD4B, LARP1, PKD1P1, MCM7, SPTBN1, AKAP1, POLD1, HNRNPUL1, EIF3B, LRRC37A4P, ACSBG2, GTF2IP12, HUWE1, HCFC1, DNMT1, GSE1, FBXL19, CHMP4BP1, SPINDOC, HYOU1,
FZD4, CARM1, PRM2, EIF4B, SLC1A5, CRISP2, LMNB2, PAXIP1, TICRR, RP11-384K6.6, UBR4, SOX30, CHTF18, BLTP2, RP11-22B23.1, RCC2, KDM5C, PPIP5K1, MCM4, NCOR2, SLC7A8, RAI1, VARS1, NUMA1, SPATA31A5
